dorsal nerve cord
Caenorhabditis elegans, WormEnrichr library Anatomy GeneRIF Predicted zscore

Set type: genes predicted for the term from their co-expression with genes already linked to it

Genes (200):
F54E4.3 sto-6 F49C12.12 cnb-1 svop-1 R10E11.5 ZK154.6 cal-4 C24A3.2 F58H1.7 F45E1.1 ric-3 F36H9.7 crb-3 flp-22 F13H10.6 W05H12.1 F21C10.13 pdl-1 DH11.5 rgs-1 F28E10.1 sphr-1 ZK265.7 F55C12.4
eat-16 nssp-3 nssp-10 nlp-8 tpan-1 hot-9 jnk-1 his-35 C25F9.6 Y72A10A.1 snt-4 nssp-63 arrd-6 F53A9.6 flp-15 F02E11.7 zig-1 nlp-55 atat-2 rgs-6 nssp-81 flp-27 cah-6 F44G4.6 F25E5.16
gar-3 nlp-101 F14B6.2 H10D18.5 nlp-6 nlp-53 flp-34 C06E7.2 lgc-55 pcdr-1 glb-17 C07A9.9 sox-3 nlp-7 T01C1.4 rab-19 F47E1.1 F29B9.12 sto-2 hot-7 ccb-1 T19D7.5 nlp-1 nssp-60 cmk-1
nssp-20 mec-2 lgc-30 snt-1 B0207.2 nssp-32 sto-4 nlp-41 rcan-1 gpc-2 sue-1 ilys-4 K10G9.2 pdf-1 ins-18 Y116F11A.6 unc-41 flp-16 lido-15 ncs-1 ins-1 gpc-1 magu-2 cdk-14 nlp-62
nssp-70 ZK512.11 fos-1 madd-4 nlp-13 K07C11.8 rsbp-1 nhr-1 snf-11 F38B6.6 skr-3 snt-3 T01G1.2 unc-1 T14B4.8 nssp-44 F47F2.1 txt-13 ndx-1 aex-6 sng-1 sup-1 F57B7.2 rab-3 F27E5.9
mihp-1 cdd-1 shw-1 M176.5 T01C8.2 C54D10.5 nlp-15 snn-1 nlp-82 flp-26 T06F4.1 Y67A10A.7 nssp-53 glrx-10 srw-86 hic-1 F35H12.6 tbc-16 nhr-100 F16B3.3 F10E7.9 cutl-19 nlp-18 T12A7.2 flp-2
K08E7.6 clc-3 glc-4 flp-20 R05D7.3 cdka-1 F23C8.13 twk-43 nssp-17 T05C1.2 nhr-40 T19C3.3 F10E9.1 hot-1 Y23B4A.1 C50C3.5 sem-4 arrd-17 tsct-1 C54G4.5 F08F3.1 F07C3.9 nssp-52 R07B1.11 flp-18
sad-1 F58B4.6 tag-180 nssp-28 H01G02.3 F29A7.4 nssp-64 flp-4 flp-21 cal-8 F18A11.5 flp-25 F46C5.2 ctdh-1 cest-19 his-71 C01C4.3 C08G5.7 nssp-15 pdf-2 C53C7.5 unc-43 rsu-1 gar-2 sol-1
